Organism: Homo sapiens
Source: Harmonizome dataset MW Enzyme Metabolite Associations
Set type: metabolite
Association: protein-metabolite associations from low-throughput or high-throughput metabolomics studies
Measurement: association by data aggregation

Genes (7):
ADH1A, ADH1B, ADH1C, ADH4, ADH6, ADH7, AKR1A1

Set: Ethanol
A primary alcohol that is ethane in which one of the hydrogens is substituted by a hydroxy group. (Chemical Entities of Biological Interest Ontology, CHEBI_16236)
Link: https://www.kegg.jp/entry/C00469
